# abolished cell population growth on ethanol carbon source

Organism: Schizosaccharomyces pombe
Source: PomBase single-locus phenotype annotations

A vegetative cell population growth phenotype in which a cell population does not grow in a medium containing ethanol as the carbon source.

Genes whose perturbation gives this phenotype (1):
- ptc4 (mitochondrial serine/threonine protein phosphatase PP2C catalytic subunit Ptc4): ptc4delta (deletion, cell growth assay) PMID:22139357; ptc4-deltaN1-28 (partial_amino_acid_deletion, Not assayed or wild type, cell growth assay) PMID:22139357

Identifier: FYPO:0004338
Synonyms: abolished vegetative cell population growth on ethanol carbon source; cell population growth on ethanol carbon source abolished
Parent terms: is a abolished vegetative cell population growth
